Organism: Homo sapiens
Source: ChEA3, ARCHS4 co-expression library
Content: the 300 genes whose expression follows the factor's most closely across public RNA-seq samples

Co-expressed genes (300):
FMNL1 MYO1F FAM157A ARRB2 GLT1D1 ZDHHC18 CEACAM3 PBX2 TNFRSF10C NFAM1 CXCR2 WAS MNDA CXCR1 ADGRG3 ADGRE3 MXD1 RASGRP4 ATG16L2 XPO6 LILRB3 NBEAL2 SIRPB1 VNN2 P2RY13
PROK2 FPR2 ABTB1 AKNA GMIP SMAP2 ARAP1 SSH2 FPR1 NADK SPI1 TLR8 FCGR3B CSF3R MMP25 EVI2B RASSF2 ADGRE5 ALOX5 NCF2 NCF1B DYSF DOK3 SIRPB2 HCK
FFAR2 FGR CFP FRAT1 GRK2 SIGLEC5 ARHGAP30 JAML ADAM8 CYTH4 PLCB2 MOB3A NCF1 HRH2 NCF1C ICAM3 ABCA7 CCDC88B LRRC25 ARHGEF1 IL17RA GPSM3 DENND3 FRAT2 FGD3
LILRA6 CR1 R3HDM4 VASP STAT5B NCF4 RARA SLC12A9 NHSL2 PPP1R18 SECTM1 TXNIP WDTC1 YPEL3 GCA EFHD2 LILRA1 LILRA2 GNAI2 HCG27 ARHGAP45 CORO1A PIK3CD PREX1 IQSEC1
PPP1R9B LILRB2 STAT6 DPEP2 NLRP1 FLOT2 WIPF1 NAIP LYN ZNF467 ARHGAP27 STK10 EHBP1L1 MAP3K3 S100A9 MCL1 TRANK1 SIGLEC14 HLA-B PACS1 SEC14L1 ITGB2 HLA-C NLRC4 TYK2
SBNO2 LILRA5 OSCAR SLC12A6 MSL1 NIBAN1 FCN1 RIN3 LENG8 DOCK8 C5AR1 RERE CTSS LRCH4 LSP1 SLC6A6 CHST15 LRRK2 MBOAT7 PTK2B SIPA1 PTAFR RNF44 SRRM2 IFITM2
CREBBP MED25 PHOSPHO1 ZBTB7B CD37 MEGF9 APOBEC3A IL6R RGS14 TLR6 TCIRG1 ARHGAP4 TECPR2 RASGRP2 HCLS1 MARK2 MARF1 HK3 SORL1 NTNG2 ELF4 SLC45A4 SAP25 EP300 GAB2
CSK NAMPT CCR3 PLXNC1 RIPOR2 TLR1 THEMIS2 PARVG LRP10 FBRS SETD1B SH3BP2 CLEC7A KLF2 FAM78A ADGRE2 SELL FCGR3A ARHGAP25 SHKBP1 TLR4 PSD4 ITGAX KMT2D MEFV
PHC2 MPEG1 PILRA LFNG MYO9B KLF13 TGFB1 AQP9 SP1 LCP1 BTN3A1 PTPRJ TLE3 TNFRSF1B GRK6 CPPED1 CYTH1 PTPN6 TREML2 IGF2R DENND4B FAM193B SUN2 HLA-A CIC
DDX17 AP5B1 CSF2RB SLC25A37 MBD6 ALPL LIMK2 BAZ2A SH3BP1 DOCK2 CBL RBM33 STK40 PADI4 MSRB1 WNK1 RXRA HLA-E MLLT6 ZYX FYB1 TMEM154 SEMA4D PRKD2 LIMD2
TFEB KDM2A ADCY7 GATAD2B FGL2 PRKCD SMCHD1 MTMR3 LCP2 PGLYRP1 UNC13D PLBD1 ARAP3 LTB4R ITGAL S1PR4 APAF1 CRTC2 ARHGEF2 RNF166 LITAF IL4R TRIM25 ANKRD13D RNF24
KDM4B OXER1 MX2 APBB1IP ZNF865 FAM53B CLASRP RAC2 FCGR2C CSNK1G2 CLEC4D TMC8 PTPRC CHD3 PPM1F PSTPIP1 KSR1 PLPPR2 SLC35E2B ADGRE1 MGAM CLEC12A LST1 RAB43 PRAM1

Transcription factor: PHF21A (PHD finger protein 21A)
